5-Oxoprolinuria
Rattus norvegicus, PathWhiz, Enrichment Map gene sets

Identifier: PW000074
Note: members projected from human orthologs

Genes (11):
Gclm, Ggct, Gpx1, Gsr, Gsto2, Anpep, Ggt6, Gclc, Gss, Oplah, Casp7
